# Valine, Leucine, and Isoleucine Degradation

Organism: Rattus norvegicus
Source: PathWhiz, Enrichment Map gene sets
Note: members projected from human orthologs

Genes (26):
Abat Acaa2 Acadm Acads Acadsb Acat1 Aldh2 Aldh6a1 Aox1 Auh Bcat1 Bckdha Bckdhb Dbt Dld Echs1 Hibadh Hibch Hmgcl Hmgcs2 Hsd17b10 Ivd Mccc1 Mccc2 Oxct1
Pccb

Identifier: PW000051
